GO term: FMN biosynthetic process
Species: Aspergillus nidulans FGSC A4
Database: Gene Ontology annotations
Description: The chemical reactions and pathways resulting in the formation of FMN, the oxidized form of flavin mononucleotide (riboflavin 5'-(dihydrogen phosphate)), which acts as a coenzyme for a number of oxidative enzymes including NADH dehydrogenase.
Identifier: GO:0009398
Synonyms: FMN anabolism; FMN biosynthesis; FMN formation; FMN synthesis
Parent terms: is a ribonucleoside monophosphate biosynthetic process; is a ribonucleotide biosynthetic process; is a flavin-containing compound biosynthetic process; is a FMN metabolic process
Aspect: biological process
Evidence codes: IBA biological aspect of ancestor; IEA electronic annotation

Genes annotated directly (1):
- fmn1 (riboflavin kinase): involved in, IBA; IEA
